Cell type: Claustrum pyramidal cell, Brain
Species: Mus musculus
Database: CellMarker 2.0
Papers: Scalable analysis of cell-type composition from single-cell transcriptomics using deep recurrent learning. Nature methods 2019 (PMID 30886411)
Tissue: Brain
Condition: normal

Marker genes (1):
- Nr4a2 (nuclear receptor subfamily 4, group A, member 2): experiment (PMID 30886411)
